Disease: scapuloperoneal spinal muscular atrophy
Species: Rattus norvegicus
Database: Alliance of Genome Resources disease annotations
Description: A motor neuron disease characterized by progressive scapuloperoneal atrophy and weakness, laryngeal palsy, congenital absence of muscles and in some cases developmental abnormalities of the bones that has material basis in heterozygous mutation in the TRPV4 gene on chromosome 12q24.11.
Identifier: DOID:0111552
Synonyms: neurogenic scapuloperoneal amyotrophy, New England type; scapuloperoneal form of spinal muscular atrophy; scapuloperoneal neuronopathy; spinal muscular atrophy, scapuloperoneal form; SPSMA
Parent terms: is a autosomal dominant disease; is a spinal muscular atrophy
Evidence codes: IEA electronic annotation

Associated genes (1):
- Trpv4 (transient receptor potential cation channel, subfamily V, member 4): implicated via orthology, IEA based on TRPV4 (Hsa)
